abnormal cortical ventricular zone morphology
Mus musculus (genes given as human orthologs), Harmonizome dataset MPO Gene-Phenotype Associations

any structural anomaly of a transient region of the developing cerebral cortex that contains migrating neurons, radial glial cells, and a large population of cycling multipotent neural stem cells that generate newborn neurons (Mammalian Phenotype Ontology, MP_0008458)

Link: http://www.informatics.jax.org/searches/Phat.cgi?id=MP:0008458
Set type: phenotype
Association: gene-phenotype associations from phenotyping studies of knockout mice
Measurement: association by various assays depending on phenotype

Genes (11):
- ARX (aristaless related homeobox)
- SPTAN1 (spectrin alpha, non-erythrocytic 1)
- SOX11 (SRY-box transcription factor 11)
- TP53BP2 (tumor protein p53 binding protein 2)
- GNB1 (G protein subunit beta 1)
- SMARCA1 (SNF2 related chromatin remodeling ATPase 1)
- NAPA (NSF attachment protein alpha)
- ZBTB18 (zinc finger and BTB domain containing 18)
- PTBP2 (polypyrimidine tract binding protein 2)
- PAX6 (paired box 6)
- KIF20B (kinesin family member 20B)
